Organism: Homo sapiens
Source: Rat Genome Database disease ontology annotations
Evidence codes: IAGP association of genotype and phenotype

Genes annotated directly (1):
- KRT5 (keratin 5): IAGP from ClinVar; IAGP from OMIM; IAGP from ClinVar PMID:20199538

Disease: Generalized Severe Epidermolysis Bullosa Simplex 2A
An autosomal dominant skin disorder characterized by extensive intraepidermal blistering after minor mechanical stress since birth with herpetiform marginal spreading and central healing. Caused by heterozygous mutation in the KRT5 gene on chromosome 12q13. (OMIM)
Identifier: DOID:9002815
Synonyms: EBS2A; epidermolysis bullosa simplex 2A, Dowling-Meara type
Parent terms: is a epidermolysis bullosa simplex
